Organism: Drosophila melanogaster
Source: Alliance of Genome Resources disease annotations
Evidence codes: IEA electronic annotation

Associated genes (1):
- ci (cubitus interruptus): implicated via orthology, IEA based on GLI2 (Hsa)

Disease: holoprosencephaly 9
A holoprosencephaly that has material basis in heterozygous mutation in the GLI2 gene on chromosome 2q14.
Identifier: DOID:0110873
Synonyms: HOLOPROSENCEPHALY WITH MICROPHTHALMIA AND FIRST BRANCHIAL ARCH ANOMALIES; HPE9; Pituitary Anomalies with Holoprosencephaly-Like Features
Parent terms: is a autosomal dominant disease; is a polydactyly; is a holoprosencephaly; is a hypopituitarism
